# abnormality of limbs

Organism: Homo sapiens
Source: Harmonizome dataset GWASdb SNP-Phenotype Associations
Set type: phenotype
Association: gene-phenotype associations by manual GWAS curation
Measurement: genetic association by data aggregation from genome-wide association and other genetic association studies

Genes (457):
HLA-DRA, IL23R, STAT4, TSBP1, LPP, ATG16L1, NOTCH4, TNXB, BLTP1, OTUD3, ATXN2, ITGAM, HLA-DPA1, ERBB3, BAG6, TAP2, MCCD1, CARINH, HLA-F-AS1, EHMT2, CLEC16A, HLA-DMB, C2, NAA25, CD58,
NKX2-3, ETS1, CTSH, HLA-DQA2, HLA-DQB2, IL13, HLA-DRB4, EVI5, TAGAP, ZGPAT, CFB, BTNL2, TRAF1, TNFRSF1A, TNFSF14, AHI1, TNPO3, LACC1, PUS10, TNIP1, HLA-DQA1, TNFAIP3, GSDMB, CEP43, MST1,
MMEL1, BACH2, GLIS3, ANKRD55, CD86, SIRPG, IL2RA, HLA-DMA, CCR6, CD69, IFIH1, PRKD2, CYP24A1, METTL1, CDSN, PSORS1C1, POU5F1, CTLA4, CBLB, STAT3, SP140, PTPN2, TNFSF15, TCF19, KIF1B,
SLC30A7, BANK1, RNF5, BRD2, NCOA5, SPRED2, PPT2, CDKAL1, ZMIZ1, STAT2, LOC100506459, ITLN1, JAZF1, HORMAD2, ATXN2L, AGAP2, INAVA, SBNO2, DHX16, ICOSLG, AGER, CD247, MALT1, TIMMDC1, IGF2,
CD6, PHRF1, DKKL1, ZNF767P, MAPK1, SKAP2, ICOS, RNASEL, HLA-DPB1, PXK, PLEK, PVT1, ARHGAP31, CD40, SPATA2, CD226, MERTK, MPV17L2, CLECL1, C6orf15, ADAD1, UBASH3A, SLC15A2, IL7R, CIMAP1B,
BATF, CTNNA3, LOC100506047, MLANA, ZFP90, SLC44A4, IL17REL, MACIR, FAM107A, HLA-F, RPS6KB1, KCNMA1, MANBA, ZBTB46, SOX5, PRRC2A, MEIS1, HSPA1L, WHR1, MGAT5, EPS15L1, SKIC2, HCG22, PRKRA, HACE1,
SPEF2, LOC100294145, NELFE, SAE1, PDZRN4, AK5, SUMF1, MSH5, SNHG28, MPHOSPH9, MYNN, TMEM39A, CLSTN2, SYK, ZNF433, PVR, GRB10, ARHGEF10, KIF21B, GPC5, VAV2, TRIM31, RBFOX1, KANK1, MUCL3,
LEKR1, CSMD1, NDFIP1, LINC01551, ASAP1, DNAJB11, PARD3B, RAPGEF5, RPL5, RREB1, FCRL3, RELN, NRXN1, MOG, NLRP11, TRIM2, C1GALT1, ALPK2, PLCL2, EGFL6, CHST12, CARMIL1, SLC24A3, TIAM1, TOGARAM2,
PCSK5, TLL1, TRAPPC9, AXDND1, MET, YWHAG, OPCML, TG, KPNB1, IL12A, NCKAP5, LOC100506023, GPR75-ASB3, DENND1A, VTI1A, SAMD12, POPDC3, POU2F3, FHIT, DDX39B, IMMP2L, HSDL1, ETV6, CDH18, PCDH7,
DYSF, DIPK1A, ELMO1, ERBB4, PHACTR2, HS6ST3, TRIM10, HDAC9, SDCBP2, NXN, ROBO2, TBC1D4, CLDN14, RNF213, TNKS, SMAD3, EFNA5, APBB1IP, MCTP2, CNDP2, RSPO2, GRM7, DGKQ, DPPA2, PKIA,
HEMK1, RBMS3, CCHCR1, MAML3, CYFIP1, NKAIN2, GATC, ALDH1A2, EVA1A, HSD17B2, CD300A, ZNF423, NSD1, CASK, COL27A1, SLIT3, NPHS2, ERG, TGFBR3, LRRC4C, PSORS1C2, ANKRD26P3, GRIK1, NRG1, GALNT17,
CTNND2, STX8, E2F5, MAGEB10, TNP2, ST6GALNAC3, LOC388210, CACNA2D1, CPVL, MUC22, PTCHD1-AS, CPE, KSR2, ARHGEF12, CADM2, MUC21, SYN3, ZBTB20, CRACD, CPNE4, AACS, RIN2, BABAM2, ARHGEF3, TRIM26,
ASB3, APOM, DNAAF4, A2ML1, PLXNA2, CNTN6, OSBP2, NCF4, IL6, EPHA6, SFSWAP, LOC158435, RPS6KA1, ARHGAP17, PPP3CA, ZFP69, IL7, RAB3B, HNRNPLL, RRP1B, ALK, ARMC9, GFI1, KDM4C, AGBL1,
TSPAN16, IRAK2, GRIK4, GIMAP1-GIMAP5, DSCAML1, NOL10, TENM4, CENPM, AGPAT1, CHODL, NPAS3, C1QB, SUSD3, DOCK2, SORBS2, CADPS2, FBXO32, USP8, HPGDS, DNM3, LRRK1, UNC5B, PTGER3, CTNNA2, ICAM3,
PDZD2, CDH11, TTYH2, IL12RB2, COL25A1, HAPLN1, PAK5, TAFA1, MXD1, HDGFL3, DIAPH1, CYB5B, LOC440600, KLRB1, MAP2K5, DSCAM, STK39, BTBD9, MSRA, PTPRD, CDKN2B-AS1, NRCAM, RTP3, LDAH, ANK1,
LRRC2, FSTL5, CYP2C8, LOC100507258, LINGO2, EIF2AK4, UBR2, UMOD, CA13, HK2, BDH1, CDKN2B, SPMIP2, LTBP1, AHCTF1, GRIK2, LINC00578, PDE4D, LARGE1, WDFY4, LGI1, SGCZ, DOK6, SLC66A1LP, CCDC38,
ACSF3, CNST, GYPC, PLPPR1, CALHM4, IDE, FA2H, DLGAP1, RXFP2, PPARD, CHL1, SGCG, C12orf42, ADCY8, CDH13, LINC00540, DAB2IP, TESK2, ADAMTS16, CALCA, PACRG, PTPRT, FLJ32955, BMPER, ABI3BP,
RWDD1, RSPH4A, PNPLA6, RBFOX2, FOXP1, TLN2, DNER, RHOG, TSPAN15, MEGF11, CMTM8, HTR7, GRAMD1C, GSTM1, SGCD, CREB5, RRBP1, LRBA, KPNA5, TCF7L1, CDCP1, HNF1B, ROR1, GOLM1, SMG6,
PRKCB, BNC2, KCNAB2, PLCE1, KAT2B, RAI14, LTF

Link: http://jjwanglab.org/gwasdb/gwasdb2/gwasdb2/go_trait/HP:0040064
